sudden cardiac failure, infantile
Homo sapiens, GenCC gene-disease validity submissions

Identifier: MONDO:0014973

Genes (1):
- PPA2 (inorganic pyrophosphatase 2): definitive (autosomal recessive, Ambry Genetics); strong (autosomal recessive, Labcorp Genetics (formerly Invitae)) PMID:242228 PMID:27186301; strong (autosomal recessive, Laboratory for Molecular Medicine); strong (autosomal recessive, PanelApp Australia) PMID:27523598 PMID:34400813; 1 more
